Transcription factor: TP53 (tumor protein p53) (part 2 of 6)
Species: Homo sapiens
Database: UniBind robust binding sites
Method: ChIP-seq peaks with a well-placed motif match, within 1000 bases of a transcription start site; from most of the collection's experiments

Genes with a site, most supported first, continued:
HDAC7, ASB8, KANSL2, CCNT1, KMT2D, CSRNP2, TNS2-AS1, RARG, PCBP2, RAB5B, ENSG00000144785, CNPY2, ATP5F1B, AGAP2-AS1, ENSG00000257953, ENSG00000287618, KICS2, ENSG00000243024, TMBIM4, ENSG00000228144, CAND1, ENSG00000289173, TBC1D15, GLIPR1, KRR1,
BBS10, SYT1, AC010201.3, ATP2B1, SOCS2, SOCS2-AS1, TMPO, ARL1, NOPCHAP1, ALDH1L2, RIC8B, ENSG00000257545, SELPLG, MVK, MMAB, GLTP, AC007834.1, BRAP, ACAD10, MAPKAPK5, MAPKAPK5-AS1, ENSG00000292259, ERP29, TMEM116, RBM19,
MAP1LC3B2, SPRING1, RNFT2, SRRM4-AS1, CIT, DYNLL1, SRSF9, KNTC1, SBNO1-AS1, DDX55, NCOR2, BRI3BP, SFSWAP, AC148477.2, SPATA13, BRCA2, ZAR1L, EXOSC8, ENSG00000225221, MRPS31, SUGT1P3, AKAP11, ENSG00000226519, SMIM2-AS1, TSC22D1,
ENSG00000225727, RB1-DT, KPNA3, VPS36, TM9SF2, ERCC5, LIG4, PCID2, CUL4A, LAMP1, TTC5, AL356019.1, CHD8, METTL3, ENSG00000259003, ENSG00000259054, HOMEZ, TM9SF1, ENSG00000288820, TINF2, ENSG00000289979, SDR39U1, ENSG00000258744, ENSG00000280281, GEMIN2,
TRAPPC6B, PNN-AS1, RN7SL3, RN7SL2, AL627171.1, ENSG00000282885, DMAC2L, GMFB, ARID4A, PSMA3-AS1, HIF1A, ENSG00000258777, HIF1A-AS3, FUT8, ENSG00000276116, ARG2, TTC9, ZNF410, AC013451.2, TMED10, AL691403.2, CIPC, ENSG00000259164, ENSG00000284959, AL136040.2,
STON2, FOXN3, CALM1, CPSF2, NDUFB1, BEGAIN, MOK, ADSS1, GPR132, BRF1, NSMCE3, ENSG00000259720, ENSG00000288726, AQR, LINC01852, LOC105370777, THBS1, NDUFAF1, PLA2G4D, SERF2, TRPM7, LOC128092252, SPPL2A, MAPK6-DT, SLTM,
ICE2, RORA-AS1, TRIP4, AC069368.2, SMAD6, PAQR5-DT, ENSG00000245750, LRRC49, THAP10, ADPGK, CSK, ISL2, ABHD17C, TLNRD1, BTBD1, MIR4515, NGRN, ENSG00000275674, SCDAL, LYSMD4, ALDH1A3-AS1, TM2D3, ENSG00000289028, POLR3K, SNRNP25,
DECR2, JMJD8, SYNGR3, AC005606.2, ZNF598, ABCA17P, AC108134.2, IFT38, ENSG00000140650, TMEM186, TNP2, RSL1D1, ENSG00000263307, PDXDC1, RRN3, ENSG00000260735, SMG1, ENSG00000260352, GPRC5B, POLR3E, COG7, LOC124903667, RBBP6, KDM8, IL4R,
AC106739.1, SBK1, LOC124903670, APOBR, SGF29, AC020765.2, PAGR1, ALDOA, AC093512.1, ENSG00000280211, FUS, ZNF843, RBL2, MT2A, ACD, PARD6A, NFATC3, NIP7, COG8, NPIPB14P, DDX19A, DDX19A-DT, COG4, SF3B3, ZFHX3,
WDR59, BCAR1, C16orf46, ENSG00000245059, AC099524.1, KLHDC4, GALNS, TRAPPC2L, ENSG00000200084, MIR22HG, SRR, TRPV1, GGT6, PELP1, PELP1-DT, ZFP3, ZFP3-DT, PHF23, AC113189.3, ENSG00000181222, ALOXE3, GAS7, TTC19, ZSWIM7, NCOR1,
AC007952.4, SNORD3D, SPECC1, TNFAIP1, RNF135, AC138207.4, ENSG00000264148, ENSG00000266865, LOC107984974, CCL3, AATF, DUSP14, RARA, GHDC, HEXIM1, AC142472.1, ARHGAP27, H1-9P, RSAD1, MYCBPAP, AC015813.4, SRSF1, ENSG00000266086, ENSG00000279069, MIR4736,
ENSG00000285897, RNVU1-34, TEX14, IGBP1C, USP32, CCDC47, DDX42, TEX2, ENSG00000279361, SLC39A11, SLC25A19, MXRA7, PGS1, CYTH1, RENO1, SLC16A3, QTGAL, METRNL, MYL12B, MYL12-AS1, IMPA2, AP005264.1, PRELID3A, AP005482.2, LDLRAD4,
RNMT, MIMS1, TTC39C, CABYR, ARK2N, LOXHD1, C18orf54, STARD6, AC105105.1, BCL2, CTDP1, CTDP1-DT, AC068473.5, RNU6-2, AC005256.1, AP3D1, GNA11, ENSG00000252408, APBA3, MRPL54, SIRT6, ANKRD24, FEM1A, AC005523.1, LONP1,
CATSPERD, SLC25A23, TRIP10, CD320, YIPF2, TIMM29, ENSG00000267174, ZNF700, ENSG00000267179, DHPS, ENSG00000285589, AC018761.3, ENSG00000267598, YJU2B, DNAJB1, EPS15L1, ENSG00000279748, LSM4, RN7SL789P, ENSG00000289378, WDR62, THAP8, ZNF566, ZNF566-AS1, ZNF567,
ENSG00000225975, ZNF568, HNRNPL, ENSG00000288919, DYRK1B, AC092071.1, ZNF428, ZNF180, EML2, SYMPK, PPP5C, MIR3190, MIR3191, ENSG00000278999, LIG1, ZSWIM9, RPL18, SNORD35B, PRRG2, NOSIP, PPP2R1A, RNU6-698P, RPS9, U2AF2, ZNF544,
ENSG00000283515, ID2, NOL10, RN7SL832P, AC012456.2, VSNL1, ATAD2B, ENSG00000119812, STRN, NDUFAF7, CEBPZ, CDC42EP3, CYP1B1-AS1, SRSF7, GEMIN6, TTC7A, MCFD2, MSH6, RTN4, BCL11A, AHSA2P, LOC107985767, ENSG00000289855, FAM161A, ENSG00000289247,
AC012368.1, SLC1A4, MXD1, PCBP1-AS1, DGUOK, MAT2A, PARTICL, ENSG00000232504, ZNF514, ZNF2, ENSG00000289685, PROM2, STARD7, ENSG00000204685, TMEM127, ANKRD39, UNC50, COA5, TSGA10, LIMS1, MTLN, BCL2L11, TMEM87B, AC093675.1, ENSG00000234174,
AC012363.2, MED15P9, SMPD4BP, MZT2A, AJ239322.1, UBXN4, DARS1, SPOPL, ENSG00000228043, ENSG00000232238, RND3, ACVR1, PKP4-AS1, GCA, LOC100289479, WIPF1, CHN1, NFE2L2, OSBPL6, ENSG00000234663, ANKAR, OSGEPL1, OSGEPL1-AS1, PMS1, ORMDL1,
SLC39A10, CCDC150, ENSG00000282836, MARS2, CLK1, ATIC, MREG, DNAJB2, MIR153-1, DNPEP, ENSG00000290086, PTMA, AC124861.1, HDLBP, SEPTIN2, STK25, ENSG00000289555, ZCCHC3, PSMF1, AL110114.1, SNRPB, KIF16B, ZNF133, ENSG00000279164, RN7SL594P,
ENSG00000277112, ENSG00000290900, CHMP4B, ZNF341-AS1, MYH7B, GSS, LINC00489, SNHG17, CCN5, SYS1, SYS1-DBNDD2, AL162458.1, SLC13A3, RIPOR3-AS1, AL035541.1, GNAS, PPDPF, RTEL1, AL121845.4, C20orf204, MIR99AHG, ATP5PF, GABPA, ITSN1, CRYZL1,
RCAN1, ENSG00000159216, KCNJ15, ENSG00000205622, GET1, LINC01671, ITGB2, GNB1L, RTL10, ENSG00000289960, DGCR8, RNA5SP493, MAPK1, MIF, SNRPD3, GUCD1, GGT1, UQCR10, LIMK2, MYH9, TXN2, ST13, XPNPEP3, PHF5A, POLR3H,
POLDIP3, MIR6821, LMF2, PRRT3, FANCD2, ENSG00000291078, ATP2B2, VGLL4, BTD, NKIRAS1, RPL34P11, ZNF860, LOC124900559, PDCD6IP, PDCD6IP-DT, TRANK1, GORASP1, TTC21A, KIF9, KLHL18, ARIH2, ARIH2OS, P4HTM, LOC124909376, MIR191,
IMPDH2, AC137630.3, RHOA, TCTA, ENSG00000290318, APEH, TMEM115, MAPKAPK3, ACY1, PHF7, ENSG00000174840, C3orf38, LOC124906343, ZBTB11, ZBTB11-AS1, NFKBIZ, ALCAM, ZBED2, RMP64, NEPRO-AS1, SIDT1, QTRT2, CCDC191, GSK3B, GSK3B-DT,
PDIA5, TMCC1, DNAJC13, CEP70, FOXL2, FOXL2NB, TFDP2, HPS3, MBNL1, MBNL1-AS1, ENSG00000290079, LINC00881, IFT80, SMC4, ENSG00000206120, GPR160, PHC3, ECT2, ZMAT3, NDUFB5, MRPL47, ENSG00000288698, B3GNT5, SST, LSG1,
FAM43A, TFRC, NCBP2, NCBP2AS2, CTBP1, SLC75A1, LINC01396, MRFAP1L2, LINC02482, FGFBP2, ANAPC4, PDS5A, APBB2, NFXL1, SCFD2, IGFBP7-AS1, YTHDC1, COX18, NUDT9, NFKB1, MANBA, NPNT, RAB33B, RAB33B-AS1, LOC124900792,
ANAPC10, ABCE1, ENSG00000285713, OTUD4, LRBA, AGA, ZFP42, TRIO, AMACR, ENSG00000289791, ZBTB35, DEPDC1B, ENSG00000287434, LOC105378998, MTX3, MEF2C, ARSK, SKIC3, LNPEP, GIN1, PPIP5K2, APC, LMNB1, ENSG00000249312, P4HA2,
RAD50, VDAC1, AC008608.2, C5orf24, SMAD5, YIPF5, KCTD16, RPS14, LOC100652758, TENM2, LINC01366, ERGIC1, AC008429.3, RPL26L1, RPL26L1-AS1, CPEB4, NSD1, DDX41, B4GALT7, RMND5B, HNRNPH1, ZFP62, DUSP22, EXOC2, ENSG00000271727,
ENSG00000272277, AL158817.1, ENSG00000274541, NEDD9, ENSG00000233656, MCUR1, JARID2, C6orf62, H3C2, H3C7, ABT1, H2AC12, MIR3143, ZSCAN16, PRR3, GNL1, MRPS18B, PPP1R10, GTF2H4, ENSG00000288473, APOM, BAG6, HSPA1B, ENSG00000285565, ENSG00000289829,
TAP1, HCG25, ENSG00000289975, DINOL, CMTR1, SAYSD1, RAB23, AL021368.3, LMBRD1, ME1, CEP162, ENSG00000283010, ENSG00000289501, CCNC, SLC60A2, SLC60A2-DT, CEP85L, AKAP7, LOC101928373, SF3B5, STX11, LRP11, PLEKHG1, AL450344.3, ACAT2,
SOD2-OT1, SOD2, MRPL18, TCP1, ENSG00000287656, PACRG, PRKN, PDGFA-DT, ENSG00000225981, ACTB, ZNF12, HDAC9, ITGB8, SEPTIN7, SEPTIN7-DT, MATCAP2, MRPL32, MRPS24, PPIA, FASTKD4, ENSG00000273720, ENSG00000249319, POM121, AC211476.2, BAZ1B,
ENSG00000242073, POM121C, STEAP2, STEAP2-AS1, ENSG00000105793, ENSG00000280440, FAM133B, VPS50, BET1, COL1A2, SDHAF3, PDAP1, BUD31, MCM7, AP4M1, LAMTOR4, POP7, IFT22, CUX1, PRKRIP1, ALKBH4, LRWD1, CCDC71L, DLD, PNPLA8,
ST7-OT4, LSM8, CALD1, TMEM140, CNOT4, MKRN1, MRPS33, KRABD3, LOC728743, MIR3907, HTR5A, INSIG1, INSIG1-DT, NOM1, CLN8, KBTBD11-OT1, CSGALNACT1, RHOBTB2, ELP3, POFUT3, ERLIN2, THAP1, ENSG00000286837, RB1CC1, ENSG00000288818,
RGS20, RNA5SP265, CHCHD7, PLAG1, NSMAF, VCPIP1, C8orf44-SGK3, RPL7, ELOC, CHMP4C, LOC105375623, PARAIL, DECR1, AC087439.1, ENSG00000275386, AP003467.1, POLR2K, ZNF706, ENSG00000253669, SLC25A32, DCAF13, OXR1, ENSG00000253582, TAF2, AP005717.2,
HAS2, AC016405.2, ZHX1, LRATD2, MYC, MIR5194, CHRAC1, ENSG00000280326, DENND3-AS1, AC067930.3, NAPRT, ENSG00000279605, GFUS, RPL8, MIR6850, PLPP6, PDCD1LG2, C9orf72, B4GALT1-AS1, B4GALT1, MYORG, RPP25L, LOC730098, AL162231.2, ENSG00000261215,
GLIPR2, ENSG00000289159, UBQLN1, UBQLN1-AS1, ISCA1, AL353752.2, AL162585.1, IARS1, PTPDC1, AOPEP, AL157936.1, ERCC6L2-AS1, ERCC6L2, AL133477.3, ZNF782, XPA, TBC1D2, SEC61B, ALG2, ERP44, INVS, FKTN, FKTN-AS1, HSDL2, TNFSF8,
TRAF1, CNTRL, RAB14, RABGAP1, ENSG00000286718, GOLGA1, MAPKAP1, AL161731.1, TOR2A, TRUB2, COQ4, SLC27A4, TBC1D13, NTMT1, NACC2, LCN10, MAN1B1, MAN1B1-DT, MBTPS2, CXorf58, APOO, ENSG00000238123, ENSG00000236751, PORCN, HDAC6,
P2RY10BP, RBM41, LHFPL1, NKAP, IKBKG, NLGN4Y, RNF223, AURKAIP1, ATAD3A, GNB1, GNB1-DT, TMEM52, MORN1, RER1, CEP104, DFFB, PLEKHG5, ENSG00000228750, PARK7, ERRFI1, ENSG00000238290, ENO1, ENO1-AS1, SLC2A5, CTNNBIP1,
AL139424.3, CENPS, CENPS-CORT, AL139424.1, TNFRSF8, PDPN, DNAJC16, ENSG00000235084, ENSG00000237301, ATP13A2, ENSG00000288636, LINC02783, ECE1-AS1, GALE, MIR4425, ARID1A, ENSG00000290006, TAF12, EPB41, RBBP4, TSLIG1, SMIM12, ZMYM1, YRDC, C1orf122,
LOC130932201, ZFP69B, EXO5, ENSG00000238287, HYI, HYI-AS1, LINC01144, POMGNT1, CDKN2C, NRDC, ORC1, PRPF38A, ZYG11A, CZIB, CZIB-DT, ENSG00000233203, NFIA, DOCK7, DOCK7-DT, ATG4C, CTH, AL353651.1, AC092807.3, LMO4, TGFBR3,
MTF2, TMED5, CCDC18, SLC44A3-AS1, PTBP2, DBT, ENSG00000230287, EXTL2, SLC30A7, ENSG00000225938, WDR47, LINC02884, WNT2B, BCAS2, RN7SL420P, LINC02868, CD2, TTF2, CD101-AS1, PHGDH, LOC124904631, RNVU1-28, LIX1L, RNVU1-6, ENSG00000233396,
AC239799.2, ENSG00000206828, LINC00869, H2BC18, OTUD7B, RN7SL473P, MCL1, PRUNE1, C1orf56, PSMB4, TUFT1, AL365436.2, SNX27, THEM4, S100A10, FLG-AS1, S100A16, SLC39A1, IL6R-AS1, PYGO2, ENSG00000271380, ADAM15, DPM3, TRIM46, KRTCAP2,
FDPS, ASH1L, ASH1L-AS1, UBQLN4, MEF2D, TAGLN2, ENSG00000228917, FCRLA, TADA1, CD247, AL359962.3, PRRC2C, CACYBP, LOC105371622, MRPS14, RASAL2, RASAL2-AS1, TOR3A, SOAT1, ENSG00000227141, CEP350, AL353708.1, RGS16, LOC124900414, PKP1,
MIR5191, ELF3, ENSG00000234678, KDM5B, KLHL12, PPFIA4, ATP2B4, RAB29, AC119673.1, RHEX, ENSG00000285417, RASSF5, DYRK3, DYRK3-AS1, CD46, RCOR3, AC092803.1, PTPN14, EPRS1, RAB3GAP2, DUSP10, MIA3, NVL, CNIH4, LOC102723834,
ENSG00000275406, STUM, ITPKB, JMJD4, H2AC25, H2BC26, AGT, ENSG00000289057, LGALS8, LGALS8-AS1, SDCCAG8, CEP170, DESI2, HNRNPU, BX323046.1, TFB2M, CNST, SH3BP5L, MIR3124, IDI1, AKR1C6P, AKR1C3, CALML3, AL732437.1, LINC02649,
GATA3, UPF2, FAM107B, LINC02643, AL158211.3, ENKUR, ANKRD26, WAC, ENSG00000254635, MAP3K8, ENSG00000289874, AL590068.2, ENSG00000231855, PARD3, CREM, HNRNPF, CXCL12, WASHC2C, ENSG00000290460, ENSG00000254929, AL138760.1, OGDHL, ENSG00000226200, CISD1, LRRTM3,
ENSG00000289325, PBLD, HK1, SLC29A3, CHST3, DNAJB12, BMS1P4-AGAP5, GLUD1P3, BMS1P4, ENSG00000290737, POFUT4, ENSG00000279689, NDST2, ENSG00000272916, VDAC2, ENSG00000277981, PPIF, TMEM254, ENSG00000230091, CCSER2, BMPR1A, AC067750.1, SNCG, ATAD1, RPP30,
PCGF5, TNKS2, TNKS2-DT, FGFBP3, FGFBP3-AS1, BTAF1, FRA10AC1, PAWRP1, ZNF518A, AC021037.1, ZDHHC16, EXOSC1, HOGA1, ENSG00000249967, AVPI1, ERLIN1, LZTS2, ENSG00000288844, FBXL15, C10orf95-AS1, SUFU, AL360182.2, ENSG00000203497, SHOC2, GPAM,
ACSL5, ZDHHC6, VTI1A, LINC01153, PLEKHA1, C10orf88, PSTK, MIR4296, C10orf143, DPYSL4, SLC25A22, PANO1, TSPAN4, CTSD, PGAP2, AC022762.2, TRIM3, RRP8, ILK, AC091564.2, ZNF215, EIF4G2, LOC101928053, GALNT18, C11orf58,
HPS5, GTF2H1, PRMT3, BBOX1, TSPAN18, CRY2, PHF21A, ZNF408, ARHGAP1, CKAP5, LRP4-AS1, MTCH2, FNBP4, ZDHHC5, RNU6-899P, DTX4, MS4A10, SYT7, SCGB1D2, AP003064.2, EEF1G, ENSG00000289562, SNHG1, SNORD25, SNORD26,
RTN3, FKBP2, PPP1R14B, PPP1R14B-AS1, SF1, EHD1, ZNHIT2, AP003068.3, ENSG00000278952, ENSG00000289259, KAT5, FIBP, PACS1, RAB1B, ENSG00000254762, BRMS1, RBM4, KDM2A, CLCF1, ENSG00000256514, AP003419.3, ENSG00000254610, ENSG00000290995, LTO1, STARD10,
ENSG00000285693, P2RY2, LOC124902709, P2RY6, PAAF1, COA4, GVQW3, EMSY, EMSY-DT, CLNS1A, RSF1, AAMDC, INTS4, ANKRD42, ANKRD42-DT, DLG2, SYTL2, PICALM, SLC36A4, TAF1D, BKGD, ENSG00000284057, MED17, ARHGAP42, ARHGAP42-AS1,
BIRC2, ENSG00000288833, CUL5, AP003307.1, ENSG00000287245, RDX, LOC100132078, CFAP68, FDXACB1, ENSG00000258529, DIXDC1, DLAT, ENSG00000255163, UBE4A, ENSG00000255239, POU2F3, JHY, HSPA8, AP000926.2, PHB1P17, FOXRED1, SRPRA, ETS1-AS1, ARHGAP32, VPS26B,
NCAPD3, ERC1, AC004803.1, FOXM1, RHNO1, TULP3, AC005906.2, RN7SL391P, ENSG00000255966, CD69, ETV6, LRP6, MANSC1, BORCS5, LOH12CR2, RERG, BCAT1, ITPR2, PPFIBP1, ENSG00000256056, ERGIC2, CAPRIN2, SINHCAF, FLJ13224, IFITM3P2,
DNM1L, SYT10, ENSG00000274293, GXYLT1, PRICKLE1, PUS7L, IRAK4, TWF1, ARID2, SLC38A2, TMEM106C, ENSG00000279840, TMBIM6, LARP4, SPRYD3, CSAD, ZNF740, MYG1, MYG1-AS1, SP1, TARBP2, AC023509.3, ATF7, ATF7-NPFF, ATP5MC2,
HOXC13, HOXC13-AS, CBX5, HNRNPA1, PA2G4, SMARCC2, AC073896.4, NABP2, BAZ2A, PTGES3, ATP23, LRIG3, LRIG3-DT, XPOT, LEMD3, LOC124902953, ENSG00000255866, LLPH, LLPH-DT, HELB, NUP107, LOC100507250, YEATS4, ZFC3H1, THAP2,
GLIPR1L1, AC121761.2, GLIPR1L2, ZDHHC17, ENSG00000139323, POC1B-GALNT4, ATP2B1-AS1, LINC02404, EEA1, CRADD, RN7SKP11, SLC25A3, BLTP3B, GOLGA2P5, ACTR6, POLR3B, USP30, TCHP, PPP1CC, MIR6760, TPCN1, SLC8B1, ENSG00000290033, PEBP1, RAB35,
RAB35-AS1, RNU4-1, KDM2B, PSMD9, ENSG00000256950, AC069503.4, VPS33A, ENSG00000256861, HIP1R, LINC00939, LINC02826, ENSG00000279480, ZNF84, ZNF84-DT, ENSG00000256825, ZMYM5, AL355001.2, XPO4, LATS2, TNFRSF19, PARP4, CPAP, MTMR6, RNF6, TEX26-AS2,
STARD13, AL627232.1, RFC3, NBEA, ENSG00000211491, AL590064.1, AL512506.1, TPT1, ENSG00000170919, COG3, MED4, CDADC1, ENSG00000288743, AL136301.1, INTS6, TRIM60P19, MYCBP2, LOC127898562, OBI1, HNRNPA1P29, TGDS, DZIP1, STK24, ENSG00000224418, ENSG00000285448,
ENSG00000280734, ABHD13, CARS2, MCF2L, ADPRHL1, CDC16, TEP1, METTL17, TRAJ48, TRAJ25, TRAJ24, TRAJ23, HAUS4, MIR4707, ACIN1, SLC7A8, NGDN, ZFHX2, THTPA, DCAF11, LTB4R2, G2E3, HECTD1, SPTSSA, EAPP,
CFL2, NFKBIA, RALGAPA1, AL133304.3, LRR1, KLHDC2, NEMF, L2HGDH, CDKL1, AL359397.1, ERO1A, LGALS3, AL158801.3, LINC03033, LINC01303, SNAPC1, PPP2R5E, ENSG00000261242, FNTB, MAX, ATP6V1D, EIF2S1, ZFP36L1, ACTN1, DCAF5,
EXD2, AL133445.3, SLC8A3, SNORD56B, MIR7843, ENSG00000176043, PSEN1, PAPLN, AC005280.2, ENSG00000285006, MIDEAS, EIF2B2, JDP2, ENSG00000259319, ENSG00000289918, ENSG00000280078, POMT2, GSTZ1, ADCK1, GTF2A1, GTF2A1-AS1, FOXN3-AS1, ENSG00000275198, GOLGA5, DDX24,
IFI27L1, PAPOLA, ENSG00000260806, LINC02299, VRK1, EVL, WARS1, WDR25, AL132801.1, EIF5, LINC02280, CEP170B, BTBD6, PACS2, IGHA1, FAN1, ARHGAP11A, ENSG00000262728, ARHGAP11A-SCG5, FMN1, ENSG00000261635, BAHD1, KNL1, LOC105370791, MGA,
MAPKBP1, HAUS2, LRRC57, ENSG00000285942, TTBK2, ELL3, SERINC4, HYPK, FRMD5, EIF3J, EIF3J-DT, SPG11, B2M, PATL2, BLOC1S6, ENSG00000260170, RSL24D1, ZNF280D, POLR2M, ENSG00000259750, ANXA2, ENSG00000273721, VPS13C, ENSG00000259251, SPG21,
MAP2K1, LCTL, C15orf61, IQCH-AS1, RPLP1, ENSG00000260576, MYO9A, SENP8, CELF6, ENSG00000273025, ADPGK-AS1, STOML1, UBL7, UBL7-DT, PRMT2IP, SNUPN, IREB2, BCL2A1, ZFAND6, ENSG00000270919, MIR5572, LOC128071545, WHAMM, ENSG00000286505, ENSG00000291212,
GDPGP1, CIB1, ENSG00000284626, FAM174B, ENSG00000258754, NR2F2, RNU6-1186P, FAM234A, METTL26, ANTKMT, SSTR5, SSTR5-AS1, JPT2, HAGH, FAHD1, GFER, E4F1, ECI1, RNPS1, ENSG00000260778, SRRM2, FLYWCH1, KREMEN2, TNFRSF12A, CLDN6,
LINC00921, ENSG00000290183, ZNF174, ZSCAN32, TRAP1, LINC01569, HMOX2, NMRAL1, PPL, USP7, CIITA, CLEC16A, LITAF, GSPT1, BFAR, SYT17, ABCA15P, ENSG00000283421, RRN3P1, ZKSCAN2, ZKSCAN2-DT, CLN3, ENSG00000261832, MAZ, AC009133.2,
ENSG00000280607, HIRIP3, INO80E, ZNF785, AC093249.2, AC135048.2, FBXL19, HSD3B7, STX4, VKORC1, ENSG00000255439, ARMC5, AC026471.1, CHD9, ENSG00000260828, USB1, ZNF319, CFAP20, ENSG00000260927, GINS3, AC009118.2, CNOT1, GOT2, ENSG00000245768, FBXL9P,
TMEM208, DPEP2, SNTB2, PDF, LOC100420066, NOB1, EXOSC6, VAC14, ENSG00000260156, DHX38, TXNL4B, ENSG00000261458, TMEM170A, ENSG00000261717, ENSG00000291051, WWOX, AC108097.1, ENSG00000289733, OSGIN1, MIR5093, CLMB, FENDRR, MTHFSD, FLJ30679, FOXL1,
C16orf95, C16orf95-DT, ZCCHC14, ZCCHC14-DT, MVD, SNAI3-AS1, ENSG00000197912, CDK10, LINC02166, DRC4, INPP5K, PITPNA-AS1, TSR1, ENSG00000289388, EMC6, TAX1BP3, PSMB6, SPAG7, AC004771.4, ZNF232, ZNF232-AS1, C1QBP, CLDN7, ENSG00000262302, ENSG00000288748,
ENSG00000288929, ENSG00000214999, RPL26, ENSG00000263809, ENSG00000288750, NDEL1, NTN1, TMEM238L, MAP2K4, RPL21P122, ARHGAP44, ARHGAP44-AS1, LINC02090, AC104024.3, ALKBH5, ENSG00000291090, ULK2, USP22, IFT20, H3P41, DHRS13, PHF12, TAOK1, AC068025.1, MIR4523,
SSH2, NSRP1, AC104984.2, hsa-mir-423, MIR423, MIR3184, BLMH, CPD, ENSG00000290928, LRRC37B, AP2B1, TAF15, AC015849.2, ZNHIT3, LASP1, ARL5C, ERBB2, SMARCE1, AC073508.3, P3H4, NKIRAS2, DNAJC7, ATP6V0A1, AARSD1, VAT1,
G6PC3, GRN, CCDC43, ENSG00000279879, EFTUD2, DNAAF19, NMT1, DCAKD, ENSG00000267278, MAPT, TBKBP1, SPOP, SLC35B1, AC015795.1, LUC7L3, TOM1L1, DGKE, TSPOAP1-AS1, MTMR4, ENSG00000289147, SEPTIN4-AS1, VMP1, PTRH2, TUBD1, RPS6KB1,
RNFT1, RNFT1-DT, EFCAB3, CYB561, ERN1, ENSG00000289957, POLG2, CEP95, ENSG00000272400, GNA13, AXIN2, ENSG00000289587, HELZ, ENSG00000266473, ABCA5, MAP2K6, KCNJ2, ENSG00000289371, ENSG00000266036, NUP85, MRPS7, GGA3, GRB2, ITGB4, EVPL,
UBALD2, RHBDF2, PRCD, TNRC6C, BIRC5, ENSG00000279886, ENSG00000267676, AC100791.1, GAA, EIF4A3, ENSG00000279259, CYBC1, WDR45B, ENSG00000279613, YES1, AP000894.4, EMILIN2, ENSG00000289061, LINC00667, ENSG00000264575, AP001496.2, ZBTB14, MTCL1, GACAT2, NDUFV2,
ENSG00000265257, ENSG00000288939, NDUFV2-AS1, RALBP1, NAPG, AP001120.1, MPPE1, AP001269.4, ANKRD20A5P, CYP4F35P, LAMA3, DSC3, MAPRE2, INO80C, ENSG00000267140, ENSG00000289891, TPGS2, KIAA1328, TCF4-AS1, ATP8B1, MALT1, MALT1-AS1, KDSR, TIMM21, FBXO15,
ZNF407, ZNF407-AS1, ATP9B, BSG, ENSG00000267751, ABCA7, ARHGAP45, STK11, REXO1, DOT1L, TIMM13, AC092068.2, SLC39A3, ENSG00000267001, CACTIN, MIR7-3HG, MIR7-3, SAFB2, SAFB, ENSG00000289543, NDUFA11, ENSG00000267314, ENSG00000267740, RANBP3, RANBP3-DT,
TNFSF14, GPR108, MCOLN1, TRAPPC5, OLFM2, DNMT1, SLC44A2, DNM2, MIR638, SWSAP1, AC024575.1, ZNF440, RAD23A, NFIX, ENSG00000267519, RFX1, AC022098.4, ADGRL1-AS1, NDUFB7, ADGRE2, MYO9B, GTPBP3, COLGALT1, ARRDC2, REX1BD,
COPE, DDX49, ATP13A1, DPY19L3, DPY19L3-DT, ENSG00000277013, ENSG00000289539, SCGB2B2, ZNF30, ENSG00000270876, CAPNS1, ZNF570, ZNF569, ENSG00000267375, ECH1, AC011455.1, MIR4530, SUPT5H, SERTAD3, COQ8B, EGLN2, CCDC97, LOC105372401, TMEM91, RABAC1,
CIC, MEGF8, PINLYP, ZNF230, ZNF230-DT, ZNF284, ZNF226, AC138470.2, BCL3, TOMM40, ENSG00000267282, GEMIN7, ENSG00000267348, PPP1R13L, FOSB, OPA3, SIX5, DMPK, AC008622.2, ZC3H4, CCDC9, AC008532.1, NAPA, CARD8, CARD8-AS1,
ZNF114, CYTH2, LOC105372430, FTL, PIH1D1, ALDH16A1, PRMT1, CPT1C, KCNC3, NR1H2, C19orf48P, ENSG00000269403, ENSG00000269181, ZNF613, ZNF350, ZNF432, AC011468.5, ZNF83, TSEN34, AC245052.1, LENG8, LENG8-AS1, LENG9, ZNF444, ZNF587B,
ZSCAN22, LOC105372480, SLC27A5, ENSG00000290112, E2F6, SMC6, GEN1, WDR35, WDR35-DT, LDAH, DNAJC27, DNAJC27-AS1, MRPL33, SLC30A6, SLC30A6-DT, GALM, AC010883.1, PREPL, CAMKMT, PRKCE, LOC124900528, VRK2, AC068193.1, PUS10, PEX13,
UGP2, AFTPH, ENSG00000260101, ENSG00000273763, MEIS1, C1D, PPP3R1, PPP3R1-AS1, AAK1, PCBP1, TGFA, TEX261, LOC105374796, ENSG00000258881, AC007881.2, SPR, AC073263.2, MRPL19, VAMP5, MRPL35, CD8A, EIF2AK3, MRPS5, CIAO1, LIPT1,
ENSG00000273155, AFF3, CNOT11, ENSG00000235319, ENSG00000226856, STEAP3, PTPN4, IWS1, FAM168B, CCNT2, ENSG00000224043, QTMAN, ENSG00000228236, RBM43, STAM2, AC079790.2, ARL6IP6, PRPF40A, UPP2, MARCHF7, AC009961.1, RBMS1, TTC21B, ENSG00000254552, PDK1,
ENSG00000225205, AC010894.3, LNPK, AC079305.1, IFT70B, PRKRA, PJVK, ITGA4, NUP35, ZC3H15, HIBCH, STAT1, RNU6-169P, AC064834.1, STK17B, GTF3C3, COQ10B, SPATS2L, NOP58, CARF, WDR12, ABI2, NDUFS1, EEF1B2, FASTKD2,
MDH1B, IDH1, AC092844.1, RPL37A, RPL37A-DT, BCS1L, ZNF142, RNF25, STK36, NHEJ1, AGFG1, MIR5703, TRIP12, FBXO36, SLC16A14, CAB39, ITM2C, PDE6D, EFHD1, AC112721.2, ANKMY1, MAB21L4, ENSG00000233806, ZNF343, SLC4A11,
CDC25B, PANK2, ENSG00000229539, AL133396.2, TMEM230, CDS2, SNAP25, SNAP25-AS1, ESF1, NDUFAF5, BFSP1, SEC23B, SMIM26, ENSG00000284776, RIN2, RNA5SP478, GZF1, ENTPD6, FRG1BP, TTLL9, ASXL1, DYNLRB1, RBM39, ENSG00000289872, AL035420.1,
NORAD, EPB41L1, AAR2, RALGAPB, RN7SL116P, SACK1D, ENSG00000229892, IFT52, Z98752.4, TOMM34, WFDC5, TNNC2, SNX21, ACOT8, ZSWIM3, PLTP, PCIF1, ZNF335, ELMO2, SLC2A10, DDX27, RN7SL636P, ADNP, ADNP-AS1, ZFP64,
RTF2, LINC01716, SS18L1, MTG2, ENSG00000289537, AL354836.1, RBBP8NL, LOC105372710, AL499627.1, YTHDF1, RTEL1-TNFRSF6B, DNAJC5, ENSG00000235609, USP25, MIR155, HEMK2, CCT8, MAP3K7CL, AF124730.1, GRIK1-AS3, ENSG00000229007, RNA5SP490, SETD4, ENSG00000236677, CBR1,
ENSG00000289001, CBR3-AS1, CLDN14-AS1, ENSG00000289221, LOC105372802, DSCAM-AS1, PRDM15, PDE9A-AS1, ENSG00000288593, CFAP410, AP001062.2, MCM3AP, YBEY, ENSG00000289511, BCL2L13, SEPTIN5, SEPT5-GP1BB, COMT, TRMT2A, RANBP1, MED15, ENSG00000289564, PPM1F, TOP3B, ZNF70,
SPECC1L, ENSG00000215464, SPECC1L-ADORA2A, KIAA1671, HPS4, SRRD, PITPNB, TTC28-AS1, ENSG00000277460, XBP1, Z93930.2, RHBDD3, EWSR1, ZMAT5, OSM, PES1, SLC35E4, ENSG00000213888, SFI1, PISD, TOM1, AL008635.1, Z82244.1, C1QTNF6, GGA1,
LGALS1, PLA2G6, MAFF, GTPBP1, LOC124905119, ATF4, TNRC6B, RBX1, EP300, MIR1281, TEF, SREBF2, NDUFA6, NDUFA6-DT, AL021878.2, Z93241.1, RNU12, CYB5R3, PACSIN2, EFCAB6, EFCAB6-DT, SIRAL2, GRAMD4, AL022328.3, ENSG00000288871,
PPP6R2, SETMAR, THUMPD3-AS1, SETD5, EMC3, ENSG00000291224, TSEN2, SLC6A6, CAPN7, COL6A4P1, HACL1, ANKRD28, RAB5A, EFHB, KAT2B, SGO1, ENSG00000231304, RPL15, NGLY1, OXSM, CRTAP, OXSR1, AC099541.1, ENSG00000232354, ENSG00000288724,
PTPN23, PTPN23-DT, DHX30, QRICH1, ENSG00000290315, USP19, KLHDC8B, GNAT1, LINC03143, NPRL2, CYB561D2, ENSG00000272104, ENSG00000272762, GNL3, PBRM1, SPCS1, NEK4, CACNA1D, ESRG, AC092418.2, DENND6A, DENND6A-DT, SLMAP, RPP14, HTD2,
ATXN7, SUCLG2, SUCLG2-DT, SHQ1, PROS1, CPOX, TOMM70, LNP1, RDUR, AC079382.2, BBX, CIP2A, DZIP3, CD96, ABHD10, ZBTB20, RABL3, GTF2E1, GOLGB1, ENSG00000288868, FAM162A, MIX23, HSPBAP1, MYLK, KALRN,
LOC105374088, TPRA1, CNBP, LOC105374101, ASTE1, NEK11, SLC35G2, NCK1, NCK1-DT, FAIM, AC117383.1, ENSG00000288585, PLS1, PLOD2, HLTF, HLTF-AS1, COMMD2, TSC22D2, MED12L, RAP2B, ARHGEF26, ARHGEF26-AS1, ENSG00000242017, SSR3, ENSG00000289409,
AC092944.1, RSRC1, NMD3, AC026353.1, PRKCI, GNB4, FXR1, YEATS2, RPL39L, ENSG00000224187, MB21D2, DYNLT2B, TM4SF19-AS1, ENSG00000272741, RNF168, PIGX, CEP19, DRC9, PIGG, ZNF721, PCGF3, CTBP1-DT, NOP14, GRK4, TBC1D14,
FBXL5, DHX15, AC093606.1, ENSG00000280015, LIAS, RPL9, UGDH, UGDH-AS1, SMIM14, SMIM14-DT, N4BP2, LIMCH1, TMEM33, ENSG00000249771, PAICS, SRP72, ENSG00000289393, TMPRSS11F, MOB1B, MOB1B-AS1, DCK, NAAA, SDAD1, STBD1, ENSG00000289515,
CNOT6L, MRPL1, BMP2K, BMP2K-DT, RASGEF1B, RAP1GDS1, ENSG00000214559, ENSG00000289532, BANK1, MTND5P5, ENSG00000248161, AF213884.3, TBCK, AIMP1, TIFA, SNHG8, USP53, ENSG00000178636, CCNA2, AC078850.2, SLC7A11, NOCT, AC112236.2, MAML3, ARHGAP10,
GASK1B, PALLD, AC084724.1, HPF1, FBXO8, CEP44, SPATA4, FAM149A, SLC9A3-OT1, ENSG00000225138, AC025183.3, ENSG00000248145, OTULINL, RETREG1, RETREG1-AS1, AC022113.1, LOC646012, SUB1, SPEF2, GDNF, LIFR-AS1, OSMR, ENSG00000249740, AC008875.3, NIM1K,
MRPS30, MRPS30-DT, ITGA2, ITGA2-AS1, ENSG00000286048, MOCS2, MOCS2-DT, SNX18, SETD9, AC008937.1, SREK1IP1, CWC27, SLC30A5, BTF3, ENSG00000272525, ANKRD31, HMGCR, AC008897.2, CERT1, POLK, TBCA, TENT2, XRCC4, TMEM167A, CCNH,
ENSG00000285190, LUCAT1, ARB2A, ARB2A-DT, RFESD, ENSG00000250362, PJA2, ENSG00000248867, NREP, ENSG00000224032, SNORA13, REEP5, CCDC112, LOC105379130, FEM1C, DMXL1, ENSG00000249494, LOX, GRAMD2B, ALDH7A1, MARCHF3, ISOC1, FNIP1, ENSG00000273217, ENSG00000279584,
SLC22A4, LINC02863, HSPA4, ENSG00000279691, AC113410.4, C5orf15, SEC24A, DDX46, TXNDC15, MATR3, PAIP2, RNU5B-4P, PURA, LOC124900193, APBB3, SLC35A4, MIR6831, CD14, WDR55, DIAPH1, RELL2, LARS1, GRPEL2, ENSG00000285736, TNIP1,
ENSG00000289970, G3BP1, GALNT10, LARP1, GEMIN5, TTC1, MIR3142HG, LOC100128059, STK10, STC2, NSG2, RNF44, RGS14, PRR7, PDLIM7, TMED9, RUFY1, MAML1, RACK1, SNORD95, TRIM52, ENSG00000248275, ENSG00000287265, LINC01011, ENSG00000271361,
ENSG00000288612, CDYL, AL136361.1, SSR1, DSP-AS1, TFAP2A, PAK1IP1, C6orf52, TMEM14C, SIRT5, ENSG00000271888, ENSG00000289981, ASS1P1, H1-3, BTN3A3, LINC00240, H2BC13, H2AC13, H2BC15, H2AC15, ZKSCAN8, ZSCAN31, ENSG00000289467, ENSG00000290051, PPP1R11,
ENSG00000236405, HCG20, MICA, ENSG00000288587, MICB, ABHD16A, CLIC1, VARS1, SNORD48, SNHG32, GPSM3, HLA-DMA, ENSG00000248993, BRD2, VPS52, RPS18, ITPR3, HMGA1, NUDT3, ZNF76, PPARD, NFYA, OARD1, TREM2, USP49,
TBCC, CNPY3, ENSG00000287825, KLHDC3, MEA1, CUL7, CUL9, NFKBIE, ENPP4, AL035701.1, TRAM2, TRAM2-AS1, GSTA4, RN7SK, LRRC1, ZNF451, ADGRB3, COL19A1, SDHAF4, SLC17A5, CD109, CD109-AS1, TENT5A, IBTK, PNRC1,
PNRC1-DT, NDUFAF4, MMS22L, MIR2113HG, COQ3, HACE1, ENSG00000271099, PREP, ENSG00000286084, AL022067.1, CRYBG1, AL356859.1, SNX3, ENSG00000286562, LINC02518, ENSG00000228624, DSE, TSPYL4, KPNA5, DCBLD1, TPD52L1, LAMA2, CCN2, LINC01013, SGK1,
TNFAIP3, ENSG00000237499, PERP, HIVEP2, LATS1, LOC645967, RAET1E-AS1, ULBP1, RNU6-813P, RPL31P29, SCAF8, LINC02901, FNDC1-AS1, MPC1, ERMARD, DYNLT2, COX19, TMEM184A, AC074389.3, SNX8, LFNG, FBXL18, AIMP2, PMS2, DAGLB,
KDELR2, ENSG00000244167, RPA3, LOC105375170, CDCA7L, ENSG00000289109, LINC02981, SKAP2, TAX1BP1, TAX1BP1-AS1, RP9P, NT5C3A, BBS9, DPY19L1, INHBA, PSMA2, ENSG00000256646, DBNL, ENSG00000288746, NUDCD3, H2AZ2-DT, CCM2, SEPTIN7P2, ENSG00000291208, HUS1,
LANCL2, VOPP1, SUMF2, BNIP3P11, ZNF92, ASL, LOC100996437, ENSG00000291153, PMS2P4, SBDSP1, TBL2, ENSG00000289059, SEMA3E, RPL7P30, DBF4, SLC25A40, CFAP69, ENSG00000289836, GATAD1, TMBIM7P, PEX1, RBM48, ASNS, ZKSCAN1, TAF6,
CNPY4, ZCWPW1, MEPCE, TSC22D4, LRCH4, FBXO24, MOSPD3, ACHE, RN7SL549P, TRIM56, MIR5090, POLR2J3-UPK3BL2, POLR2J3, FBXL13, ARMC10, NAPEPLD, SRPK2, DNAJB9, THAP5, IFRD1, LOC128031837, ENSG00000288640, TMEM168, FOXP2, CAPZA2,
ENSG00000004866, ST7-AS1, ENSG00000273596, ENSG00000288635, ING3, CADPS2, ENSG00000224897, GRM8, PRRT4, FLNC, AHCYL2, TMEM209, MEST, CHCHD3, RNU6-92P, AGBL3, TMEM178B, NDUFB10P2, TRBJ1-1, TRBD1, EPHB6, ZNF862, XRCC2, CNPY1, DYNC2I1,
FAM167A, ENSG00000255144, INTS10, REEP4, BMP1, CHMP7, EXTL3, EXTL3-AS1, DUSP4, PPP2CB, LOC102723701, PLPBP, PLEKHA2, ENSG00000289853, GINS4, ANK1, AP3M2, CHRNA6, FNTA, CEBPD, TGS1, AC068389.1, GGH, YTHDF3, ENSG00000270673,
ARMC1, TRAM1, LACTB2-AS1, MSC-AS1, MSC, STAU2-AS1, CRISPLD1, LINC01607, MRPS28, AC009686.1, RIPK2, TRIQK, AC084346.1, PDP1, MIR378D2HG, MIR378D2, VIRMA, VIRMA-DT, SDC2, LAPTM4B, POP1, RIDA, SPAG1, AP001208.1, GRHL2,
GRHL2-DT, ENSG00000289048, ENSG00000251003, EMC2, SYBU, ENSG00000248050, EXT1, MAL2, LOC124902081, ENSG00000253819, ZHX2, ENSG00000272384, TBC1D31, AC135166.1, TYW2, MIR1206, ASAP1, NDRG1, TRAPPC9, AGO2, ENSG00000280303, SLC45A4, ARC, LY6K, AC067930.1
